Organism: Xenopus tropicalis
Source: Alliance of Genome Resources disease annotations
Evidence codes: IEA electronic annotation

Associated genes (1):
- rgr (retinal G protein coupled receptor): implicated via orthology, IEA based on RGR (Hsa)

Disease: retinitis pigmentosa 44
A retinitis pigmentosa that has material basis in mutation in the RGR gene on chromosome 10q23.
Identifier: DOID:0110394
Synonyms: RP44
Parent terms: is a retinitis pigmentosa
